# Thyroid Neoplasms

Organism: Mus musculus
Source: Rat Genome Database disease ontology annotations
Further genes annotated only to more specific terms: 8282
Evidence codes: IDA direct assay; IMP mutant phenotype; ISO sequence orthology

Tumors or cancer of the THYROID GLAND.

Genes annotated directly (63):
- Abca12 (ATP-binding cassette, sub-family A member 12): ISO from CTD PMID:35837087
- Abca8b (ATP-binding cassette, sub-family A member 8b): ISO from CTD PMID:35837087
- Abcb6 (ATP-binding cassette, sub-family B member 6): ISO from CTD PMID:35837087
- Abcb8 (ATP-binding cassette, sub-family B member 8): ISO from CTD PMID:35837087
- Abcc10 (ATP-binding cassette, sub-family C member 10): ISO from CTD PMID:35837087
- Akt2 (Akt serine/threonine kinase 2): IMP PMID:21743498
- Braf (B-Raf proto-oncogene, serine/threonine kinase): ISO from CTD PMID:16940797 | treatment, ISO PMID:21355020
- Brd4 (bromodomain containing 4): ISO from CTD PMID:26707881
- Ccl2 (C-C motif chemokine ligand 2): ISO from CTD PMID:26037280
- Ccnd1 (cyclin D1): ISO from CTD PMID:23811263
- Cdk1 (cyclin dependent kinase 1): ISO PMID:19298605
- Cdkn1a (cyclin dependent kinase inhibitor 1A): ISO PMID:23890812
- Chi3l1 (chitinase 3 like 1): ISO PMID:11752453
- Cp (ceruloplasmin): ISO PMID:19298605
- Csf2 (colony stimulating factor 2 (granulocyte-macrophage)): ISO from CTD PMID:26037280
- Ctnnb1 (catenin beta 1): ISO from CTD PMID:35066776
- Cxcl10 (C-X-C motif chemokine ligand 10): ISO from CTD PMID:26037280
- Cxcl15 (C-X-C motif chemokine ligand 15): ISO from CTD PMID:26037280
- Enpp2 (ectonucleotide pyrophosphatase/phosphodiesterase 2): ISO from CTD PMID:26037280
- Epo (erythropoietin): ISO from CTD PMID:16699298
- Epor (erythropoietin receptor): ISO from CTD PMID:16699298
- Golga5 (golgin A5): ISO PMID:9443391
- Habp2 (hyaluronic acid binding protein 2): ISO PMID:22715430
- Hif1a (hypoxia inducible factor 1, alpha subunit): ISO from CTD PMID:19808899
- Hnf1b (HNF1 homeobox B): ISO from CTD PMID:39887605
- Hpgd (hydroxyprostaglandin dehydrogenase 15 (NAD)): ISO from CTD PMID:11352223
- Hras (Hras proto-oncogene, GTPase): ISO from CTD PMID:3078959
- Ifna2 (interferon alpha 2): ISO from CTD PMID:17909728
- Il12b (interleukin 12b): IDA PMID:10848872
- Il1b (interleukin 1 beta): ISO from CTD PMID:26037280
- Il6 (interleukin 6): ISO from CTD PMID:26037280
- Klf5 (Kruppel-like transcription factor 5): ISO from CTD PMID:32173973
- Kras (Kras proto-oncogene, GTPase): ISO from CTD PMID:3078959
- Lama2 (laminin, alpha 2): ISO PMID:10335943
- Map2k3 (mitogen-activated protein kinase kinase 3): ISO PMID:24233520
- Mapk1 (mitogen-activated protein kinase 1): ISO from CTD PMID:34323000
- Minpp1 (multiple inositol polyphosphate histidine phosphatase 1): ISO PMID:11297621
- Mir497 (microRNA 497): ISO from CTD PMID:35066776
- Msh6 (mutS homolog 6): ISO from CTD PMID:29616133
- Ncoa4 (nuclear receptor coactivator 4): ISO from CTD PMID:23811263
- Pak1 (p21 (RAC1) activated kinase 1): ISO from CTD PMID:35066776
- Pdgfa (platelet derived growth factor, alpha): ISO from CTD PMID:26037280
- Pparg (peroxisome proliferator activated receptor gamma): ISO from CTD PMID:15785241
- Prdm2 (PR domain containing 2, with ZNF domain): ISO from CTD PMID:17103461
- Pten (phosphatase and tensin homolog): ISO PMID:10793080 | severity, ISO PMID:12203792
- Ptges2 (prostaglandin E synthase 2): ISO from CTD PMID:22387750
- Ptgs2 (prostaglandin-endoperoxide synthase 2): ISO from CTD PMID:22387750
- Rap1gap (Rap1 GTPase-activating protein): ISO PMID:17646383; ISO from CTD PMID:22614916
- Rapgef3 (Rap guanine nucleotide exchange factor (GEF) 3): ISO PMID:25372777
- Ret (ret proto-oncogene): ISO from CTD PMID:16940797
- Rxra (retinoid X receptor alpha): ISO from CTD PMID:23811263
- Slc5a5 (solute carrier family 5 (sodium iodide symporter), member 5): ISO from CTD PMID:16954431
- Sod2 (superoxide dismutase 2, mitochondrial): ISO PMID:15887859
- Spp1 (secreted phosphoprotein 1): ISO PMID:15998773
- Tcf7l1 (transcription factor 7 like 1 (T cell specific, HMG box)): ISO from CTD PMID:23811263
- Terc (telomerase RNA component): ISO PMID:14654933
- Tert (telomerase reverse transcriptase): ISO PMID:12915632; ISO PMID:14654933; ISO from CTD PMID:25383969
- Tnf (tumor necrosis factor): ISO from CTD PMID:26037280
- Tpm3 (tropomyosin 3, gamma): ISO from CTD PMID:23811263
- Tpr (translocated promoter region, nuclear basket protein): ISO from CTD PMID:23811263
- Trp53 (transformation related protein 53): ISO from GAD PMID:15118671; ISO from CTD PMID:16940797
- Tshr (thyroid stimulating hormone receptor): ISO from CTD PMID:8413627
- Zfr (zinc finger RNA binding protein): ISO from CTD PMID:34323000

Identifier: DOID:9004547
Synonyms: neoplasm of the thyroid gland; neoplasm of thyroid gland; thyroid gland neoplasm; thyroid neoplasm; THYROID TUMOR
Parent terms: is a thyroid gland disease; is a Head and Neck Neoplasms; is a Endocrine Gland Neoplasms
Child terms with annotated genes: thyroid cancer (8320); Thyroid Nodule (5)
